Organism: Mus musculus
Source: miEAA, GO Annotations indirect mature

microRNAs (1):
mmu-miR-297a-5p

microRNA set: regulation of CD40 signaling pathway (GO:2000348)
